Kinase: NIM1 (NIM1 serine/threonine protein kinase)
Species: Homo sapiens
Database: KEA3, The Kinase Library library
Content: substrates predicted from peptide-array kinase motifs

Predicted substrates (800):
ABI1, ACIN1, ACLY, ACOT7, ACOT8, ACTN4, ADGRG2, ADRB2, AFAP1, AGAP2, AGPS, AHNAK, AJM1, AKAP12, AKAP13, AKNA, AKR1A1, ALKBH5, ALPK3, ALYREF, ANK3, ANKLE2, ANKRD34B, ANXA6, APBB1,
APBB2, APC, APOBEC3B, ARAP1, ARAP3, ARFGAP2, ARFGEF1, ARHGAP15, ARHGAP19, ARHGAP22, ARHGAP23, ARHGAP30, ARHGEF12, ARHGEF17, ARHGEF18, ARHGEF19, ARHGEF2, ARMC1, ARPC5, ASCC3, ASH1L, ATAD2, ATF4, ATIC, ATOSB,
ATP8B4, ATR, BAHCC1, BAHD1, BAIAP2L2, BCAM, BCOR, BCORL1, BEND3, BICRA, BLVRA, BMAL1, BMPER, BOD1L1, BRAF, BRD4, BRPF1, BSDC1, BSN, BTK, C2CD4C, CABLES2, CAMSAP1, CAMSAP2, CAPN1,
CAPN2, CASP8, CASP9, CAVIN1, CBL, CCAR2, CCDC86, CCDC88B, CCT2, CCZ1, CCZ1B, CD22, CDAN1, CDC14A, CDC42BPA, CDC42EP4, CDCA2, CDCA5, CDK11B, CDK12, CDK17, CDK9, CDKN1A, CENPC, CENPF,
CEP170, CEP170B, CERT1, CFTR, CGAS, CGN, CHAF1A, CHERP, CHKB, CHMP4B, CHRNA4, CIAPIN1, CIC, CKM, CLASP1, CLASP2, CLEC2L, CLK3, CLN6, CLVS2, CNOT12, COBL, COBLL1, COIL, COL19A1,
COP1, CORO1C, CRACR2A, CRACR2B, CREBBP, CRIP2, CRK, CRTC1, CRTC2, CRYBG1, CRYBG3, CTDSPL2, CTNND1, CTNND2, CTR9, CUL4A, CUL7, CUX1, CWC22, CX3CR1, CXXC1, DAAM2, DAB2IP, DAPK1, DAPP1,
DBN1, DCAF1, DCAF10, DCBLD1, DDA1, DDX28, DDX39A, DDX39B, DDX3X, DEF6, DENND3, DENND4C, DENND6A, DGKZ, DHX15, DHX36, DIP2B, DLG5, DLGAP1, DMD, DMXL1, DNAJC2, DNPH1, DOCK5, DOCK6,
DOCK7, DSP, DTL, DTX2, DUOXA2, DVL3, E2F7, EDC4, EDNRA, EEIG2, EEPD1, EFR3A, EFS, EHBP1L1, EI24, EIF3D, EIF4B, EIF4G3, EML1, EML3, ENDOG, EP300, EPN2, EPS8, EPS8L1,
EPS8L3, EPSTI1, ERBB2, ERBIN, ESD, ESR1, ESR2, EXOC1, EXPH5, EZH2, FAM117B, FAM120A, FAM120C, FAM135A, FAM171A1, FAM219A, FAM53B, FAM91A1, FASN, FBXO42, FGA, FGD1, FGD6, FILIP1, FKBP4,
FKBP8, FLNA, FLNB, FLNC, FMN2, FMNL2, FMNL3, FNDC3A, FNDC3B, FNIP1, FOS, FOXO1, FOXO3, FRAT1, FRMD4A, FRMD8, FSD1L, FUNDC2, G6PD, GABRB1, GABRB3, GALNT2, GAS2L1, GEM, GEMIN5,
GFPT1, GFPT2, GIGYF2, GIT1, GIT2, GP1BA, GPR15, GPR161, GPRIN1, GPSM3, GRIN2A, GRK7, GUCA1B, GYS1, HCN1, HDAC7, HDGFL2, HECTD1, HERC2, HK1, HLCS, HNF4A, HNRNPA1, HNRNPC, HNRNPCL1,
HNRNPCL2, HNRNPCL3, HNRNPCL4, HNRNPK, HNRNPM, HOXA5, HPS5, HRH1, HSP90AB1, HTRA2, HTT, HUWE1, ICAM3, ICE2, IER2, IGHMBP2, IKBKG, ILF3, INCENP, INPP5E, INSIG1, INTS3, IP6K1, IQGAP1, IQGAP2,
IRF2BP2, IRF2BPL, ISCU, IST1, ITGB2, ITIH4, ITPRID2, ITSN1, JCAD, JMJD1C, JPH1, KANK1, KANK2, KAT7, KCNB2, KCNJ16, KCNK2, KCNK9, KCNN3, KCNQ1, KCNQ2, KCNQ3, KCTD20, KDM3B, KIAA0930,
KIAA1210, KIAA1217, KIF13A, KIF13B, KIF23, KIF27, KIF2A, KIF2B, KIF7, KIT, KLC2, KLC4, KLF13, KMT2B, KNL1, KRT18, L3MBTL3, LARP1, LBR, LCK, LEO1, LHX3, LIMD1, LIN9, LMO7,
LNPEP, LNX1, LOXL2, LRFN1, LRIF1, LRPPRC, LSMEM1, LSR, LTF, LURAP1, LUZP1, LYPLAL1, LYSMD4, LYST, MACC1, MACF1, MAGEA11, MAP3K2, MAP3K7, MAP3K9, MAP7, MAP7D1, MAPKAP1, MAST1, MATR3,
MAVS, MB21D2, MBP, MCOLN1, MCRS1, MDH2, ME1, METAP1, METTL13, MEX3C, MFF, MICAL3, MICALL1, MINK1, MKNK1, MLLT10, MLPH, MPO, MRE11, MRTFA, MTCH1, MTCL1, MTUS1, MUC17, MVD,
MYCT1, MYH3, MYH8, MYLK, MYLK2, MYO18A, MYO1G, MYO5B, MYO7B, MYOF, MYOM2, MYOZ3, NADK, NAV1, NAV2, NCAPD3, NCAPH, NCF1, NCOA1, NCOA6, NEK3, NES, NET1, NEXN, NF1,
NFATC2IP, NFRKB, NFXL1, NGDN, NGEF, NHSL3, NIFK, NIN, NKD2, NKTR, NOLC1, NOP2, NOP56, NOP58, NPR1, NRDC, NUFIP1, NUMA1, NUP98, ORC3, OSBP, OSBPL10, OSBPL7, OTOP3, PAGR1,
PAK4, PAK5, PAK6, PALM2AKAP2, PANK2, PATJ, PBRM1, PCLO, PCM1, PCNT, PCNX1, PDE3A, PDE3B, PDE4DIP, PDE7A, PDE7B, PDLIM5, PDZD2, PDZD7, PELI1, PEX1, PFDN4, PFKM, PFN1, PGK1,
PHACTR4, PHC2, PHF3, PHGDH, PHKB, PIK3R4, PIK3R5, PIKFYVE, PIM3, PIP5K1A, PIP5K1B, PITPNM1, PITPNM2, PKD2, PKP1, PKP4, PLA2G4C, PLEC, PLEKHA1, PLEKHA7, PLEKHH2, PLIN1, PLIN5, PLK1, PLPBP,
PLPP6, POM121, POM121C, PPDPF, PPFIA3, PPFIBP1, PPHLN1, PPIA, PPIP5K1, PPP1R10, PPP1R12A, PPP1R12C, PPP1R3G, PPP1R8, PPP6R3, PRAG1, PRAM1, PRKAA1, PRKAR2A, PRKD1, PRKD2, PRKD3, PRKDC, PRPF38B, PRPS1,
PRPS2, PRPSAP2, PRRC2A, PRRC2C, PRRT3, PSD4, PSMD2, PTH1R, PTPN13, PTPN5, PTPN6, PTPN7, PTPRU, PWWP2B, PXN, R3HCC1, RAB11FIP1, RAB11FIP2, RAB11FIP5, RAB18, RAB29, RAB3GAP1, RACGAP1, RAD9A, RAF1,
RAI1, RALGAPA2, RALY, RANBP2, RAP1A, RAP1B, RAPGEF2, RAPGEF6, RAPH1, RARA, RARG, RASAL2, RASAL3, RASGRP2, RASIP1, RASSF1, RBM15, RBM17, RBM25, RBM28, RBM5, RBMX, RBMXL1, RBSN, RECQL4,
REEP1, REEP2, REEP3, REEP4, RELCH, REM2, RERE, RFFL, RFX7, RGS18, RGS3, RHOB, RHPN2, RIC3, RIF1, RIMS1, RIMS2, RIMS3, RIN2, RIPOR2, RIPOR3, RND3, RNF168, RNF19A, RNF20,
RNFT2, RPL19, RPL28, RPL3, RPL31, RPS2, RPS28, RPS6, RPS6KA1, RPTOR, RRAD, RRBP1, RRP12, RSRC1, RTKN, RTN4, RUNX2, RUNX3, S100A7, S100A7A, SACK1H, SATB2, SAXO6, SBF1, SCD,
SCLT1, SCN11A, SCN5A, SCN7A, SDHA, SEC23A, SELENON, SEMA6A, SENP2, SENP6, SENP7, SERBP1, SERPINB9, SETD1A, SETD2, SETMAR, SF1, SGO2, SH2D3C, SH3BP4, SH3RF1, SHANK3, SHC1, SHKBP1, SHROOM3,
SHTN1, SIPA1L1, SIRT7, SLA2, SLC16A10, SLC18B1, SLC22A16, SLC24A2, SLC2A13, SLC39A7, SLC4A2, SLC8A2, SLC8B1, SLC9A3, SLTM, SMTN, SMURF1, SNTB2, SNX27, SOX5, SOX6, SP140, SPAG5, SPAG9, SPECC1L,
SPIRE2, SPN, SRPRB, SRRM2, SRRT, SRSF10, SRSF2, SRSF6, SRSF8, SSH1, SSH3, STAG2, STAR, STARD13, STIM1, STK11, STK32C, STX12, STX1A, STX6, STXBP6, SYN1, SYN2, SYNE2, TACC3,
TAGLN, TAGLN2, TAOK1, TAOK2, TARDBP, TARS1, TBC1D10C, TBC1D23, TBK1, TBX15, TC2N, TCF20, TDP1, TERF2IP, TERT, TFAM, TGFB1I1, TIAM1, TIAM2, TJP2, TJP3, TLN1, TMCC2, TMCC3, TMEM100,
TMEM200A, TMEM74, TMEM9B, TMX2, TNFAIP2, TNIK, TNRC6B, TNS4, TOR4A, TP53RK, TRA2A, TRA2B, TRIM17, TRIM32, TRIO, TRIP6, TRPM2, TRPS1, TSEN54, TTC7B, TTN, TUBB, TUBB2A, TUBB2B, TUBB4A,
TUBB4B, TUBB6, TUBB8, TUBB8B, TUSC2, UBAP1, UBAP2L, UBE2O, UBE2T, UBR5, UIMC1, ULK1, UNC5B, UQCRC1, USP13, USP2, USP35, USP36, USP40, USP6NL, UTP20, UTP25, UVSSA, VPS50, WASHC2A,
WASHC2C, WDHD1, WDR59, WEE1, WNK1, WWC1, WWC2, XIRP1, XRCC5, XRCC6, YLPM1, ZBTB44, ZC3H13, ZC3H3, ZDHHC8, ZMYM4, ZMYND8, ZNF267, ZNF394, ZNF516, ZNF521, ZNF608, ZNF609, ZNRF2, ZRANB1
